Organism: Homo sapiens
Source: ChEA3 tissue library, brain
Content: genes co-expressed with the factor in samples of this tissue

Co-expressed genes (300):
TRBV29OR9-2, TRBV29-1, OR8G2P, RP11-146E13.5, CTB-10G5.1, PRYP3, CDCP2, GBX1, NPY2R, GPR179, TMEM132B, WDFY3, POTED, SYTL5, CLIP4, ATP8A1, ARHGEF12, AKAP11, HERC1, DGKI, SPTBN1, DST, EPHA6, LRP1B, GPD2,
SCAI, DNM3, SLC8A1, VPS13D, VPS13C, EXOC6B, HIPK3, GUCY1A2, TMOD2, ANK2, PRKAR1A, PSD3, STXBP5, ZNF483, PDE4DIP, NALCN, LMBRD2, MYO5A, DOCK4, LRRTM2, DOCK9, HCG4B, GRIN2B, FAM169A, ADAM22,
BLTP1, TRIM2, LONRF2, ADGRB3, TRPC7, KIF1B, CHL1, ARHGAP20, DLG2, SYNE1, ARAP2, FUT9, GRIA2, CHSY3, MAP3K5, RLIM, CSRNP3, MFAP3L, RAPGEF6, PTPN11, KCNMA1, SCN2A, SORBS1, LRRC7, RYR2,
SACS, NF1, NFAT5, SORL1, DOCK10, GABRA4, TAOK1, CLASP2, OPA1, ARHGAP21, FEM1B, PPM1A, SECISBP2L, OLA1P1, LYST, CDK17, ZMYND11, ATP9A, DMXL1, FRMPD4, SHC3, CACNA1E, TNIK, HIVEP2, ITGAV,
REPS2, NCKAP1, DCLK1, LSAMP, STXBP5L, IL6ST, GRM5, NRSN1, EPS15, RIMS1, RAPGEF5, PJA2, AKT3, MACF1, KIF5C, KRT16P4, PRKACB, SERINC1, CDKL5, BTBD1, CLTC, GSAP, SYT16, NTRK3, SPTAN1,
NRXN1, PCDH9, ST8SIA3, PATE3, BMPR2, ATXN1, MAP2, ARFGEF3, CCSAP, CNTN1, FRRS1L, GPRC5D, GPM6B, PICALM, RIMBP3, LPGAT1, UHMK1, SLC4A10, MAPK1, MYCBP2, SLC24A2, CACNA2D1, DYNC1H1, RP11-315D13.1, PURA,
GXYLT1P3, INHBC, ERBB4, DMXL2, BTBD8, INPP4A, FAM13B, FAM199X, KCTD16, TNR, SMARCA2, ARHGAP5, TMEM170B, PDE1C, ATP13A4, SGIP1, FRY, PEX5L, SLC1A2, NEGR1, UNC80, UBR3, STRN, PEG3, FAT3,
LIFR, GLUD1, ATRNL1, RGS7BP, KCNQ5, HECW2, LRRK2, NBEA, NR3C2, TRIP12, KCNA4, SCN8A, CPEB2, KCNH1, ATRN, GRIA3, PLPPR4, C11orf87, CADM2, LRRTM3, AJAP1, SCN1A, CPD, DOP1A, HECTD1,
MAN2A1, TTLL7, GABRG1, GABRA2, MBNL2, DOCK3, CPEB4, CSMD3, SLC7A14, DPP8, NEK7, ITPRID2, PDP1, ITPR1, AFF4, RTN4, NR3C1, SYT11, HAUS8P1, CAMSAP2, ARHGEF9, ATP2B1, RASGRP1, PTPRK, USP9X,
NTRK2, SATB2, LNPEP, FMNL2, AQP4, PALM2AKAP2, PLCG2, ATP6V1A, ANK3, SYNJ2, WDR47, RAP2A, LDLRAD4, RP11-491H9.4, SORCS3, LNX1, USP32, DENND11, RALGAPA1, CTSO, ZDHHC23, PIK3R1, GABRB2, GLS, PCLO,
RP11-667F9.1, KCNA2, C4orf50, KALRN, PLCL1, CDC50A, NETO1, KCNS2, B3GALT2, DLG1, PNMA2, MESTP4, TTN, ARHGAP26, SPRED1, ZFYVE9, EPB41L3, ARHGAP32, ZMYM2, TRAK2, WI2-1896O14.1, PCDH10, HSFY2, RORA, TRHDE,
ARPP19, ACVR1C, GAD2, OTOGL, GPR158, PREPL, CLVS2, ZNF727, SEL1L, CHIC1, CALM1, ZYG11B, ZDBF2, RAPGEF2, PCNX1, JCAD, GRIN2A, MYO9A, TMTC1, RAB27B, MRTFB, RELCH, DGKB, MTURN, OGFRL1

Transcription factor: ZXDA (zinc finger X-linked duplicated A)
